Organism: Canis lupus familiaris
Source: Gene Ontology annotations
Aspect: biological process
Evidence codes: IEA electronic annotation

Genes annotated directly: involved in, IEA (4):
GATA5, TGFB2, TGFBR2, ACVR1

GO term: endocardial cushion fusion
The cell-cell adhesion process of mesenchymal cardiac cushion cells that contributes to the process of cushion shaping.
Identifier: GO:0003274
Parent terms: is a cell adhesion involved in heart morphogenesis; is a cell-cell adhesion; part of endocardial cushion morphogenesis
